podocyte cell migration
Mus musculus, Gene Ontology annotations

The orderly movement of a podocyte from one site to another, often during the development of a multicellular organism or multicellular structure. A podocyte is a specialized kidney epithelial cell.

Identifier: GO:0090521
Synonyms: glomerular visceral epithelial cell migration
Parent terms: is a epithelial cell migration
Aspect: biological process
Evidence codes: IEA electronic annotation; IMP mutant phenotype; ISO sequence orthology; ISS sequence or structural similarity

Genes annotated directly (8):
- Daam2 (dishevelled associated activator of morphogenesis 2): involved in, IEA; ISO
- Actn4 (actinin alpha 4): involved in, IMP PMID:16837921
- Wdpcp (WD repeat containing planar cell polarity effector): acts upstream of or within, IMP PMID:24302887
- Anln (anillin, actin binding protein): involved in, ISS; IEA; ISO
- Kank1 (KN motif and ankyrin repeat domains 1): involved in, IEA; ISO
- Tesk1 (testis specific protein kinase 1): involved in, IMP PMID:30115939
- Rock1 (Rho-associated coiled-coil containing protein kinase 1): involved in, IMP PMID:30115939
- Kank2 (KN motif and ankyrin repeat domains 2): involved in, IMP PMID:25961457; IEA; ISO
